# P-type ATPase, A domain

Organism: Homo sapiens
Source: Harmonizome dataset InterPro Predicted Protein Domain Annotations
Set type: protein domain
Association: protein-protein domain associations by sequence similarity to domain signatures
Measurement: association by computational motif search

Genes (36):
ATP7B ATP2B3 ATP2C1 ATP11A ATP2B4 ATP11B ATP1A2 ATP8B1 ATP8B4 ATP8A2 ATP2A3 ATP11C ATP13A3 ATP13A5 ATP4A ATP1A1 ATP13A4 ATP13A2 ATP10D ATP12A ATP2C2 ATP8B3 ATP9B ATP2A1 ATP13A1
ATP7A ATP2A2 ATP2B1 ATP10B ATP1A4 ATP10A ATP2B2 ATP8B2 ATP8A1 ATP9A ATP1A3

Link: https://www.ebi.ac.uk/interpro/entry/IPR008250
